# Diabetes Mellitus

Organism: Mus musculus
Source: miEAA, miRWalk Diseases mature

microRNAs (3):
mmu-miR-29b-3p, mmu-miR-29a-3p, mmu-miR-29c-3p
